Organism: Bos taurus
Source: Gene Ontology annotations
Aspect: cellular component
Evidence codes: ISS sequence or structural similarity

Genes annotated directly (1):
- KCNAB2 (potassium voltage-gated channel subfamily A regulatory beta subunit 2): located in, ISS

GO term: pinceau fiber
Dense plexus formed by the descending collaterals of cerebellar basket cells that wrap around a Purkinje cell axonal initial segment.
Identifier: GO:1990031
Parent terms: is a cellular anatomical structure; part of axon
